Organism: Gallus gallus
Source: miEAA, miRBase Seed family mature

microRNAs (1):
- gga-miR-1460

microRNA set: AUUUAUU
